# age related macular degeneration 11

Organism: Rattus norvegicus
Source: Rat Genome Database disease ontology annotations
Evidence codes: ISO sequence orthology

An age related macular degeneration conferred by variation in the CST3 gene on chromosome 20p11.

Genes annotated directly (1):
- Cst3 (cystatin C): ISO from CTD; ISO from OMIM; ISO from ClinVar PMID:25741868

Identifier: DOID:0110023
Synonyms: ARMD11
Parent terms: is a age related macular degeneration
